oxidoreductase activity, acting on a sulfur group of donors, disulfide as acceptor
Candida dubliniensis CD36, Gene Ontology annotations

Catalysis of an oxidation-reduction (redox) reaction in which a sulfur-containing group acts as a hydrogen or electron donor and reduces disulfide.

Identifier: GO:0016671
Synonyms: oxidoreductase activity, acting on sulphur group of donors, disulphide as acceptor
Parent terms: is a oxidoreductase activity, acting on a sulfur group of donors
Aspect: molecular function
Evidence codes: IEA electronic annotation

Genes annotated directly (1):
- CD36_00980 (peptide-methionine (R)-S-oxide reductase): enables, IEA
